response to UV-A
Macaca mulatta, Gene Ontology annotations

Any process that results in a change in state or activity of a cell or an organism (in terms of movement, secretion, enzyme production, gene expression, etc.) as a result of a UV-A radiation stimulus. UV-A radiation (UV-A light) spans the wavelengths 315 to 400 nm.

Identifier: GO:0070141
Synonyms: response to UV-A light stimulus; response to UV-A radiation stimulus; response to UVA light stimulus; response to UVA radiation stimulus
Parent terms: is a response to UV
Child terms with annotated genes: cellular response to UV-A (10)
Aspect: biological process
Evidence codes: IEA electronic annotation; ISS sequence or structural similarity

Genes annotated directly (3):
- AKT1 (AKT serine/threonine kinase 1): involved in, IEA
- CCND1 (cyclin D1): involved in, IEA; ISS
- EGFR (epidermal growth factor receptor): involved in, IEA

Further genes annotated to more specific terms (10):
- CERS1 (ceramide synthase 1)
- MME (membrane metalloendopeptidase)
- MMP1 (matrix metallopeptidase 1)
- MMP2 (matrix metallopeptidase 2)
- MMP3 (matrix metallopeptidase 3)
- MMP9 (matrix metallopeptidase 9)
- OPN1SW (opsin 1, short wave sensitive)
- OPN3 (opsin 3)
- OPN5 (opsin 5)
- TIMP1 (TIMP metallopeptidase inhibitor 1)
